SOGA1
Homo sapiens, miEAA, NPInter mature

microRNAs (10):
- hsa-miR-100-5p
- hsa-miR-106a-3p
- hsa-miR-106b-3p
- hsa-miR-124-3p
- hsa-miR-17-3p
- hsa-miR-20a-3p
- hsa-miR-20b-3p
- hsa-miR-519d-3p
- hsa-miR-526b-3p
- hsa-miR-93-3p
